mmu-miR-20a-5p (part 1 of 2)
Mus musculus, DIANA-TarBase v9

Targets supported by HITS-CLIP (4864):
0610030E20Rik, 1110002E22Rik, 1110059E24Rik, 1110059G10Rik, 1600012H06Rik, 1600014C10Rik, 1700010I14Rik, 1700025G04Rik, 1700066M21Rik, 1700123O20Rik, 1810030O07Rik, 2210408I21Rik, 2310022A10Rik, 2310033P09Rik, 2410004B18Rik, 2510002D24Rik, 2510039O18Rik, 2610008E11Rik, 2610021A01Rik, 2700049A03Rik, 2900026A02Rik, 3425401B19Rik, 4833420G17Rik, 4921504E06Rik, 4921524J17Rik,
4930453N24Rik, 4930503L19Rik, 5031439G07Rik, 5730409E04Rik, 6030458C11Rik, 6430571L13Rik, A430005L14Rik, A930004D18Rik, Aagab, Aars2, Aass, Aatf, Abat, Abca1, Abca3, Abca5, Abca6, Abca9, Abcb10, Abcb7, Abcb8, Abcc1, Abcc2, Abcc3, Abcc4,
Abcc5, Abcc8, Abcc9, Abcd1, Abcd2, Abcg1, Abcg2, Abcg3, Abhd10, Abhd13, Abhd17b, Abhd17c, Abhd18, Abhd2, Abhd3, Abhd5, Ablim3, Abr, Abraxas1, Abraxas2, Acaa1a, Acaca, Acacb, Acad11, Acad8,
Acadsb, Acap2, Acbd3, Acbd7, Acer2, Acer3, Ackr3, Ackr5, Acmsd, Aco1, Acot2, Acot8, Acp2, Acp5, Acp6, Acsf2, Acsl1, Acsl3, Acsl4, Acsl5, Acsl6, Acsm3, Acsm5, Acss1, Actn2,
Actr10, Actr6, Actr8, Acvr1, Acvr1b, Acvr2a, Acyp2, Adam17, Adam19, Adam1a, Adam22, Adam8, Adamts2, Adamts5, Adamts6, Adamts7, Adamtsl3, Adamtsl5, Adarb1, Adck1, Adck5, Adcy3, Adcy5, Adcy7, Add3,
Adgre1, Adgre5, Adgrf5, Adgrg1, Adgrg6, Adgrl1, Adgrl3, Adh1, Adk, Adm, Adnp, Adnp2, Adora2a, Adora2b, Adprhl1, Adprm, Adsl, Adss1, Aebp2, Afap1l2, Afdn, Aff1, Aff3, Afg2a, Afg3l1,
Afg3l2, Aftph, Agap1, Agap2, Agbl5, Agfg1, Agfg2, Agl, Ago3, Ago4, Agpat3, Agpat5, Agtpbp1, Agtrap, Ahctf1, Ahcyl2, Ahdc1, Ahnak2, Ahr, Ahsa2, AI182371, AI597479, AI987944, Aida, Aifm2,
Aig1, Ak4, Ak6, Akap1, Akap10, Akap11, Akap13, Akap6, Akap7, Akap9, Akirin1, Akirin2, Akna, Akr1c12, Akr1c13, Akr1c14, Akr1c18, Akr1c20, Akr1c6, Akr1d1, Akt2, Akt3, Aktip, Alb, Alcam,
Aldh1a7, Aldh1b1, Aldh3a2, Aldh4a1, Aldh5a1, Aldh7a1, Aldh8a1, Aldob, Alg11, Alg13, Alg2, Alg5, Alg9, Alkbh8, Alox5, Alox5ap, Alox8, Alpk2, Alpk3, Als2, Amacr, Amd1, Amer1, Amigo2, Ammecr1,
Ammecr1l, Ampd3, Amy1, Amz2, Anapc10, Anapc11, Anapc13, Anapc7, Angel2, Angpt1, Angptl4, Ank1, Ank2, Ankib1, Ankle2, Ankmy2, Ankra2, Ankrd10, Ankrd12, Ankrd23, Ankrd27, Ankrd28, Ankrd40, Ankrd44, Ankrd49,
Ankrd52, Ankrd6, Ankrd9, Anks1, Ankzf1, Anpep, Antxr2, Anxa11, Anxa8, Aopep, Aox3, Ap1ar, Ap1g1, Ap1s2, Ap1s3, Ap3m1, Ap3s2, Ap4e1, Ap4m1, Ap5m1, Ap5s1, Ap5z1, Apaf1, Apba1, Apbb1,
Apbb2, Apbb3, Apc, Apeh, Aph1b, Aplf, Apoa1, Apoa4, Apoa5, Apob, Apobec3, Apoc1, Apoc2l, Apoh, Apom, Appbp2, Appl1, Aqp1, Aqp11, Aqp9, Ar, Arap2, Arb2a, Arel1, Arf2,
Arfgef1, Arfgef2, Arglu1, Arhgap12, Arhgap15, Arhgap17, Arhgap18, Arhgap19, Arhgap20, Arhgap21, Arhgap24, Arhgap25, Arhgap26, Arhgap28, Arhgap32, Arhgap35, Arhgap42, Arhgap45, Arhgap5, Arhgap9, Arhgdib, Arhgef10, Arhgef10l, Arhgef11, Arhgef12,
Arhgef17, Arhgef18, Arhgef3, Arhgef37, Arhgef5, Arhgef6, Arhgef7, Arid1a, Arid1b, Arid3a, Arid4a, Arid5b, Arih1, Ark2n, Arl13b, Arl14ep, Arl15, Arl4a, Arl4c, Arl4d, Arl5a, Arl5b, Arl6ip6, Armc1, Armc8,
Armcx1, Armh3, Armh4, Arpin, Arrb1, Arrdc1, Arrdc2, Arrdc3, Art1, Art3, Arv1, Asah2, Asap2, Asb2, Asb3, Asb8, Ascc2, Ascc3, Asf1a, Asf1b, Asgr2, Ash1l, Asph, Aspm, Aspscr1,
Asxl1, Asxl2, Atad1, Atad5, Atat1, Ate1, Atf2, Atf6, Atf7, Atf7ip, Atg12, Atg13, Atg14, Atg2b, Atg3, Atg4b, Atg4c, Atg5, Atg9a, Atl2, Atm, Atmin, Atosa, Atosb, Atp10a,
Atp10d, Atp11a, Atp11b, Atp11c, Atp1a2, Atp1b1, Atp2b1, Atp2b4, Atp2c1, Atp6v0a1, Atp6v1c1, Atp6v1h, Atp7a, Atp8b4, Atp9b, Atr, Atrip, Atrn, Atrnl1, Atrx, Atxn1, Atxn1l, Atxn2, Atxn3, Atxn7,
Atxn7l1, AU022252, AU040320, Auh, AW209491, Axin2, Azgp1, Azi2, B3gnt2, B4galnt1, B4galt2, B4galt3, B4galt5, B4galt6, B4gat1, B9d2, Babam2, Bacc1, Bace1, Bach1, Bach2, Bad, Bag2, Bag3, Bag4,
Bahcc1, Bahd1, Baiap2l1, Bambi, Bard1, Batf3, Baz1a, Baz2a, Baz2b, Bbc3, Bbln, Bbs1, Bbs12, Bbs7, Bbs9, Bbx, BC004004, BC035044, Bcar3, Bcat1, Bcat2, Bckdha, Bckdhb, Bckdk, Bcl11a,
Bcl11b, Bcl2, Bcl2l1, Bcl2l11, Bcl2l13, Bcl2l2, Bcl6, Bcl7a, Bcl9, Bclaf3, Bcor, Bcorl1, Bcr, Bdh1, Bdnf, Bdp1, Becn1, Bend5, Best3, Bet1, Bfar, Bhlhb9, Bhlhe40, Bhlhe41, Bicc1,
Bicd2, Bicral, Birc2, Birc3, Bivm, Blcap, Blk, Blm, Bloc1s5, Bloc1s6, Bltp1, Bltp3b, Bmf, Bod1l, Bpnt2, Bptf, Braf, Brap, Brca1, Brca2, Brd10, Brd7, Brd9, Bri3bp, Brinp3,
Brip1, Brpf1, Brpf3, Brwd1, Brwd3, Bscl2, Btaf1, Btbd1, Btbd10, Btbd6, Btbd7, Btbd8, Btbd9, Btd, Btg1, Btg2, Btg3, Btla, Bub1, Bzw2, C030006K11Rik, C1d, C1galt1, C1qa, C1qtnf3,
C2cd2, C2cd5, C3, C3ar1, C87436, C8a, C9, C9orf72, Ca12, Ca13, Ca3, Ca5a, Ca5b, Cab39, Cab39l, Cabin1, Cables2, Cacna1a, Cacna1c, Cacna1d, Cacna1s, Cacna2d1, Cacnb2, Cacng1, Cacul1,
Cad, Cadm1, Calcrl, Calhm2, Calr3, Camk1d, Camk2d, Camk2n1, Camsap1, Camsap2, Camta1, Cand2, Cap2, Capn15, Capn7, Carf, Carmil1, Carns1, Casc3, Cask, Casp8, Casp8ap2, Casq2, Castor2, Casz1,
Cav2, Cavin4, Cbfa2t2, Cbl, Cblb, Cbll1, Cbr1, Cbr4, Cbx2, Ccar2, Ccdc117, Ccdc126, Ccdc127, Ccdc141, Ccdc146, Ccdc149, Ccdc15, Ccdc167, Ccdc174, Ccdc25, Ccdc47, Ccdc6, Ccdc69, Ccdc71l, Ccdc8,
Ccdc86, Ccdc88a, Ccdc88c, Ccdc93, Ccdc97, Ccdc9b, Ccn1, Ccn2, Ccn4, Ccnc, Ccnd2, Ccne1, Ccne2, Ccnh, Ccnj, Ccnk, Ccnl1, Ccnt1, Ccnt2, Ccny, Ccp110, Ccpg1, Ccr4, Ccr5, Ccr7,
Ccsap, Ccser2, Cd151, Cd163, Cd180, Cd2, Cd200, Cd200r1, Cd226, Cd247, Cd274, Cd28, Cd2ap, Cd2bp2, Cd300lb, Cd302, Cd36, Cd38, Cd3g, Cd4, Cd53, Cd6, Cd72, Cd80, Cd84,
Cdadc1, Cdc14a, Cdc14b, Cdc27, Cdc37l1, Cdc40, Cdc42bpa, Cdc42se2, Cdc7, Cdca2, Cdca7l, Cdh5, Cdh8, Cdin1, Cdipt, Cdk12, Cdk13, Cdk14, Cdk17, Cdk18, Cdk19, Cdk5r1, Cdk6, Cdk8, Cdkal1,
Cdkl4, Cdkn2aip, Cdnf, Cdr2, Cds2, Cdyl, Cebpb, Cebpd, Cebpg, Cebpz, Celf1, Celf2, Celsr1, Cemip2, Cenpc1, Cenpf, Cenph, Cenpi, Cenpl, Cenpt, Cenpu, Cep104, Cep120, Cep128, Cep162,
Cep170, Cep170b, Cep192, Cep290, Cep41, Cep43, Cep44, Cep55, Cep70, Cep76, Cep85, Cep85l, Cep97, Cept1, Cercam, Cerk, Cers4, Cert1, Ces1d, Ces2a, Cfap36, Cfap97, Cfl2, Cflar, Cgas,
Cgrrf1, Champ1, Chchd10, Chchd4, Chd1, Chd2, Chd6, Chd7, Chd8, Chd9, Chek1, Chek2, Chfr, Chic1, Chic2, Chka, Chkb, Chlsn, Chm, Chml, Chmp1b, Chmp1b2, Chmp7, Chordc1, Chpf2,
Chpt1, Chrac1, Chrm4, Chrna1, Chst14, Chst2, Chst3, Chsy1, Chuk, Ciao1, Cib1, Cibar1, Cip2a, Cipc, Cisd1, Cisd2, Cish, Cit, Clasp1, Clasp2, Clcc1, Clcf1, Clcn3, Clcn4, Clcn5,
Clcn6, Cldn1, Cldn12, Cldn2, Clec4d, Clic5, Clint1, Clip1, Clip4, Clk1, Clk2, Clk3, Clk4, Cln3, Cln6, Cln8, Clock, Clp1, Clpb, Clptm1, Clpx, Clspn, Cluh, Clybl, Cmah,
Cmas, Cmc2, Cmip, Cmklr1, Cmpk1, Cmtm6, Cmtr2, Cmya5, Cnih4, Cnnm3, Cnot4, Cnot6l, Cnot7, Cnp, Cnst, Cntnap1, Cntrl, Coa4, Coa5, Coa7, Coasy, Cobll1, Cog1, Cog3, Cog5,
Cog6, Cog7, Cog8, Coil, Col17a1, Col25a1, Colec10, Commd10, Copg2, Coprs, Coq10a, Coq10b, Coq2, Coq3, Coq5, Coq6, Coq7, Coq8a, Coro2b, Coro6, Cox10, Cox15, Cox6b2, Cp, Cpap,
Cpb2, Cpd, Cpeb2, Cpeb3, Cpeb4, Cped1, Cplane1, Cplx2, Cpn2, Cpne1, Cpne3, Cpne6, Cpne8, Cpox, Cpped1, Cps1, Cpsf2, Cpsf4, Cpsf4l, Cpsf6, Cpt1b, Cpt2, Crabp2, Cracr2a, Cramp1,
Crat, Crbn, Creb1, Creb3, Creb3l2, Creb5, Crebbp, Crebl2, Crebrf, Crebzf, Creg1, Crem, Crip2, Crls1, Crnkl1, Crot, Crp, Crtc3, Cry1, Crybg1, Crybg2, Crybg3, Cryl1, Cryzl1, Csf1r,
Csf2rb, Csf2rb2, Csf3r, Csgalnact1, Csnk1g1, Csnk2a1, Csnk2a2, Cspg4, Csrnp1, Cstf1, Cstf2, Cstf2t, Cstf3, Ctc1, Ctdspl2, Ctla4, Ctnna3, Ctnnal1, Ctnnbl1, Ctnnd1, Ctns, Ctr9, Ctsh, Ctso, Ctss,
Cul2, Cul5, Cux1, Cwc22, Cwc25, Cxcl16, Cxcr4, Cxxc5, Cyb561a3, Cyb561d1, Cybc1, Cyfip1, Cyfip2, Cyld, Cyp1a2, Cyp20a1, Cyp26b1, Cyp27a1, Cyp2a12, Cyp2c23, Cyp2c37, Cyp2c50, Cyp2c54, Cyp2c70, Cyp2d10,
Cyp2d22, Cyp2d26, Cyp2d40, Cyp2d9, Cyp2e1, Cyp2f2, Cyp2j5, Cyp2r1, Cyp3a11, Cyp4a14, Cyp8b1, Cyria, Cyrib, Cyth1, Cyth4, Cytip, Cyyr1, D16Ertd472e, D5Ertd579e, Daam1, Dab2ip, Dad1, Dagla, Dalrd3, Dap3,
Dapk1, Dapk2, Dapp1, Dbp, Dbr1, Dbt, Dcaf1, Dcaf11, Dcaf12, Dcaf13, Dcaf15, Dcaf17, Dcaf5, Dcaf6, Dchs1, Dck, Dclk1, Dclk2, Dclre1b, Dclre1c, Dcp1b, Dcp2, Dcph1, Dctd, Dctn5,
Dcun1d2, Dcun1d3, Dcun1d4, Ddc, Ddhd1, Ddi2, Ddx10, Ddx20, Ddx28, Ddx39a, Ddx3y, Ddx46, Decr1, Decr2, Dedd, Dedd2, Def6, Def8, Dele1, Dennd10, Dennd11, Dennd1a, Dennd1c, Dennd2b, Dennd2c,
Dennd2d, Dennd4a, Dennd4b, Dennd4c, Dennd5b, Dennd6a, Depdc5, Deptor, Derl2, Derpc, Des, Dgat2, Dgcr2, Dgka, Dgkd, Dgke, Dgkg, Dgkh, Dglucy, Dguok, Dhcr7, Dhrs7c, Dhrs7l, Dhx29, Dhx30,
Dhx32, Dhx33, Dhx35, Dhx36, Dhx37, Dhx57, Dhx8, Diablo, Diaph1, Diaph2, Diaph3, Dicer1, Dido1, Dio1, Dio2, Dip2c, Dipk1a, Dipk2a, Dis3l, Dis3l2, Dixdc1, Dlat, Dlc1, Dlg1, Dlg3,
Dlg5, Dlgap4, Dll4, Dmac2l, Dmd, Dmgdh, Dmpk, Dmrt2, Dmrta2, Dmtf1, Dna2, Dnaaf5, Dnaaf9, Dnaja4, Dnajb14, Dnajb2, Dnajb4, Dnajb5, Dnajb9, Dnajc1, Dnajc11, Dnajc16, Dnajc18, Dnajc21, Dnajc24,
Dnajc3, Dnajc30, Dnajc5, Dnal1, Dnhd1, Dnmbp, Dnmt3a, Dock10, Dock2, Dock4, Dock5, Dock6, Dock8, Dock9, Dop1a, Dpagt1, Dpf3, Dph1, Dph5, Dph6, Dpp3, Dpp4, Dpp8, Dpp9, Dpy19l1,
Dpy19l3, Dpy19l4, Dpyd, Dpysl2, Dr1, Dram1, Dram2, Drd1, Drp2, Dsc2, Dse, Dsel, Dsn1, Dsp, Dst, Dtd1, Dtd2, Dtx2, Dtx3l, Dtx4, Dus2, Dusp1, Dusp10, Dusp16, Dusp18,
Dusp22, Dusp3, Dusp4, Dusp5, Dusp6, Dusp7, Dusp9, Dvl1, Dvl3, Dync1li1, Dync2i1, Dynlt2b, Dyrk1a, Dyrk1b, Dyrk2, Dyrk3, Dysf, Dzip3, E130308A19Rik, E2f2, E2f5, E2f7, E2f8, Eaf1, Eapp,
Ebag9, Ebf3, Ebna1bp2, Ebpl, Ecd, Echdc1, Eci2, Ecpas, Edc3, Edem1, Edem2, Edem3, Edil3, Edn1, Ednra, Edrf1, Eed, Eef1akmt2, Eef1akmt4, Eeig1, Eeig2, Eepd1, Efcab14, Efl1, Egfr,
Egln1, Egln3, Egr2, Egr3, Ehbp1l1, Ehhadh, Ehmt1, Eif1ax, Eif2ak1, Eif2ak3, Eif2ak4, Eif2b2, Eif2b4, Eif2s3y, Eif4e, Eif4e2, Eif4g3, Eif5b, Eipr1, Elavl1, Elf1, Elf2, Elf4, Elk4, Ell,
Ell2, Elmod2, Elmod3, Eln, Elovl2, Elovl6, Elovl7, Elp1, Emb, Emc1, Emg1, Emilin2, Eml1, Eml3, Emsy, Enc1, Endod1, Endog, Eng, Enoph1, Enox2, Enpp1, Enpp3, Enpp4, Enpp5,
Entpd1, Entpd5, Entpd7, Eogt, Eola1, Ep400, Epas1, Epb41, Epb41l1, Epb41l4b, Epb41l5, Epc1, Epc2, Epcip, Ephx2, Epm2aip1, Epn2, Eppk1, Eps15, Eral1, Erbb2, Erbb4, Erc1, Ercc6, Ercc6l,
Ercc8, Ereg, Erg28, Ergic2, Eri1, Erlin2, Ermp1, Ero1a, Erp29, Esam, Esf1, Ess2, Etaa1, Etfb, Etfbkmt, Etfbl, Etfdh, Ethe1, Etnk1, Etnk2, Ets1, Etv3, Etv6, Evi2, Exoc1,
Exoc2, Exoc4, Exoc5, Exoc6, Exoc8, Exosc4, Exosc5, Exosc7, Ext1, Extl3, Eya3, Eya4, Ezh1, Ezr, F11r, F2, F2rl1, F2rl2, F5, Faah, Fabp1, Fadd, Faf1, Fah, Fahd1,
Faim, Fam117a, Fam117b, Fam120b, Fam133b, Fam135a, Fam13c, Fam161b, Fam168a, Fam193a, Fam199x, Fam20a, Fam20b, Fam20c, Fam221a, Fam222b, Fam234b, Fam43a, Fam53b, Fam72a, Fam76b, Fam78a, Fam8a1, Fam98a, Fancb,
Fancc, Fancd2, Fanci, Far1, Fasl, Fastk, Fat1, Fbf1, Fbh1, Fbp1, Fbrs, Fbrsl1, Fbxl17, Fbxl20, Fbxl3, Fbxl4, Fbxl9, Fbxo10, Fbxo21, Fbxo22, Fbxo25, Fbxo28, Fbxo3, Fbxo30, Fbxo32,
Fbxo33, Fbxo34, Fbxo4, Fbxo40, Fbxo45, Fbxo5, Fbxo8, Fbxo9, Fbxw2, Fbxw7, Fcgr1, Fcgr2b, Fcho2, Fchsd2, Fech, Fem1a, Fem1b, Fem1c, Fermt3, Ferry3, Fga, Fgd3, Fgd4, Fgd6, Fgf1,
Fgf13, Fgf2, Fgfr1op2, Fgfr3, Fgfrl1, Fgg, Fggy, Fgl2, Fh1, Fhip1a, Fhip2a, Fhip2b, Fhl1, Fibp, Ficd, Fig4, Fignl1, Filip1, Firrm, Fitm2, Fiz1, Fjx1, Fkbp14, Fkbp15, Fkrp,
Fktn, Flcn, Fli1, Flt4, Flvcr2, Fmnl1, Fmnl2, Fnbp1, Fnbp1l, Fndc3a, Fndc5, Fnip1, Fnip2, Focad, Fos, Fosb, Fosl1, Foxa1, Foxd1, Foxf2, Foxj2, Foxj3, Foxk1, Foxn2, Foxn3,
Foxo1, Foxo3, Foxo4, Foxp1, Foxq1, Fpgs, Fpgt, Frat2, Frem2, Frmd4b, Frmd5, Frmd8, Frmpd1, Frrs1, Frs2, Fry, Fryl, Fsaf1, Fsd1l, Ftcd, Ftsj1, Fuca1, Fuca2, Fundc1, Furin,
Fut8, Fxyd1, Fyb1, Fyco1, Fyttd1, Fzd3, Fzd5, Fzd6, Fzd7, G2e3, G6pc1, G6pc3, Gab1, Gab2, Gabbr1, Gabbr2, Gabpa, Gabpb1, Gabpb2, Gadd45a, Galc, Galk2, Galm, Galnt10, Galnt12,
Galnt15, Galnt2, Galnt6, Galnt7, Galt, Gan, Ganc, Gapvd1, Garem1, Garin3, Garre1, Gas2l3, Gas7, Gask1a, Gask1b, Gata3, Gata6, Gatad2b, Gatb, Gatd3a, Gatm, Gbe1, Gbp2b, Gbp5, Gbp7,
Gbp8, Gcc2, Gcfc2, Gclc, Gcn1, Gcnt1, Gcnt2, Gda, Gdf11, Gen1, Get1, Gfm2, Gga2, Gga3, Ggact, Ggta1, Gid4, Gigyf2, Gimap1, Gimap3, Gimap4, Gimap7, Gimap8, Gimap9, Ginm1,
Gipr, Git2, Gjb1, Gjb3, Gla, Glcci1, Glce, Gldc, Gle1, Gli3, Glipr1, Glis2, Glmn, Glrx, Glrx5, Gls2, Glt8d1, Gltpd2, Glyctk, Gm12185, Gm20547, Gm20604, Gm20695, Gm20716, Gm21981,
Gm21992, Gm28035, Gm28305, Gm28635, Gm29427, Gm2a, Gm35315, Gm37240, Gm38431, Gm42715, Gm43302, Gm44502, Gm45713, Gm45799, Gm45837, Gm49320, Gm49339, Gm49356, Gm49388, Gm49394, Gm4952, Gm50387, Gm52968, Gm64043, Gmcl1,
Gmeb2, Gmfb, Gmpr, Gmpr2, Gna13, Gnaq, Gnb4, Gnb5, Gnl3l, Gnpda2, Gnpnat1, Gnptab, Gnptg, Golga1, Golga3, Golga5, Golgb1, Golm2, Gopc, Gosr1, Gpalpp1, Gpam, Gpatch11, Gpatch2, Gpatch2l,
Gpatch8, Gpcpd1, Gpd2, Gphr, Gpkow, Gpm6b, Gpn3, Gpnmb, Gpr107, Gpr108, Gpr132, Gpr146, Gpr157, Gpr160, Gpr171, Gpr174, Gpr183, Gpr34, Gpr63, Gpr68, Gprc5a, Gprc5b, Gprc5c, Gprin3, Gpt,
Gramd1a, Gramd1c, Gramd2b, Grap2, Grb14, Grcc10, Grem2, Grhpr, Gripap1, Grk2, Grpel1, Grtp1, Gse1, Gskip, Gss, Gsta3, Gstcd, Gstm3, Gstm4, Gstm6, Gstm7, Gstt1, Gstt2, Gtf2a1, Gtf2e1,
Gtf2h1, Gtf2h2, Gtf2h4, Gtf2h5, Gtf3a, Gtf3c2, Gtf3c3, Gtf3c4, Gtf3c6, Gtpbp2, Gtpbp4, Gtpbp8, Gucd1, Gucy1a1, Gucy1b1, Guf1, Gulo, Gulp1, Gxylt1, Gys1, Gys2, Gzf1, Gzma, Gzmb, H13,
H1f2, H1f3, H1f4, H2-Ob, H2bc8, H3c11, H3c13, H3c14, H3c6, H3c8, H6pd, Habp4, Hacd3, Hace1, Hadhb, Hagh, Hao1, Hapstr1, Harbi1, Has2, Haspin, Haus1, Haus2, Haus3, Haus6,
Haus8, Hba-a1, Hbegf, Hc, Hccs, Hcfc2, Hdac4, Hdac6, Hdac9, Hdc, Hdgfl3, Hdhd2, Hdhd5, Heatr1, Heatr5a, Heatr5b, Heca, Hectd2, Hectd4, Heg1, Helb, Helz, Helz2, Hemk1, Herc1,
Herc2, Herc3, Herc4, Herpud2, Hes1, Hexim1, Hfe, Hgd, Hhex, Hibadh, Hibch, Hic2, Hid1, Hinfp, Hint2, Hint3, Hip1, Hip1r, Hipk1, Hipk2, Hipk3, Hira, Hivep1, Hivep2, Hivep3,
Hjv, Hk2, Hlf, Hltf, Hmbox1, Hmcn1, Hmg20a, Hmg20b, Hmgcs2, Hmgxb4, Hnf4a, Hnrnph3, Hnrnpr, Homer1, Hook1, Hook3, Hoxa5, Hoxa7, Hoxa9, Hoxc11, Hp, Hpdl, Hpgds, Hps1, Hps3,
Hps5, Hr, Hs2st1, Hs6st1, Hscb, Hsd17b11, Hsd17b7, Hsd3b3, Hsd3b7, Hsdl1, Hsdl2, Hsf2, Hspa2, Hspa4l, Hspb2, Hspb7, Hsph1, Htatsf1, Hvcn1, Hycc1, Hycc2, Iars2, Iba57, Ibtk, Icmt,
Icos, Ide, Idi1, Idua, Ier5, Iffo2, Ifih1, Ifit1bl1, Ifnar2, Ifngr2, Ifrd2, Ift140, Ift70b, Ift81, Igbp1, Igf1, Igf1r, Igf2bp3, Igfbp1, Igip, Igsf23, Igsf3, Igsf8, Ikbke, Ikzf1,
Ikzf2, Ikzf3, Ikzf4, Ikzf5, Il10, Il10rb, Il12a, Il12rb2, Il13, Il13ra1, Il15, Il17ra, Il17re, Il1r1, Il21, Il21r, Il24, Il2ra, Il2rb, Il2rg, Il4ra, Il6ra, Il7r, Ildr1, Ilrun,
Impa2, Inafm2, Inca1, Ing1, Ing2, Ing4, Ing5, Inhba, Inhbb, Inip, Ino80, Ino80c, Ino80d, Inpp4a, Inpp4b, Inpp5a, Inpp5d, Inpp5k, Insig2, Insr, Ints12, Ints2, Ints4, Ints5, Ints6,
Ints6l, Ints7, Ints8, Ip6k2, Ipcef1, Ipmk, Ipo11, Ipo13, Ipo8, Ipp, Ippk, Iqcb1, Iqgap2, Iqschfp, Iqsec1, Irak2, Irak3, Irak4, Ireb2, Irf2, Irf2bpl, Irf4, Irf5, Irs1, Irs2,
Irx2, Isca1, Islr, Ist1, Itch, Itfg1, Itga4, Itga6, Itga7, Itgal, Itgb2, Itgb6, Itgb8, Itih1, Itih2, Itih3, Itih4, Itk, Itm2a, Itpr1, Itpr2, Itpr3, Itprid2, Itpripl2, Itsn1,
Itsn2, Ivd, Iws1, Izumo1r, Jade1, Jade2, Jag1, Jagn1, Jak2, Jak3, Jakmip1, Jam2, Jarid2, Jazf1, Jcad, Jmjd1c, Jrkl, Jun, Kank3, Kansl1, Kansl1l, Kansl3, Kantr, Kat14, Kat2b,
Kat6a, Kat6b, Katnal1, Katnbl1, Katnip, Kbtbd11, Kbtbd12, Kbtbd2, Kbtbd7, Kbtbd8, Kcnb1, Kcng2, Kcnj12, Kcnj2, Kcnk3, Kcnk6, Kcnn3, Kcnn4, Kcnq1, Kctd11, Kctd12, Kctd12b, Kctd18, Kctd9, Kdm1b,
Kdm2b, Kdm3a, Kdm4b, Kdm4c, Kdm5a, Kdm5b, Kdm7a, Kdr, Kdsr, Keap1, Khdc4, Khnyn, Kidins220, Kif13a, Kif15, Kif16b, Kif18a, Kif1b, Kif20b, Kif21a, Kif21b, Kif22, Kif26b, Kif2a, Kif3a,
Kif3b, Kif4, Kifap3, Kit, Kitl, Klb, Klc1, Klf10, Klf11, Klf12, Klf13, Klf15, Klf2, Klf4, Klf5, Klf7, Klhdc10, Klhl12, Klhl15, Klhl18, Klhl2, Klhl20, Klhl24, Klhl28, Klhl3,
Klhl30, Klhl41, Klhl42, Klhl5, Klhl6, Klhl7, Klhl8, Klhl9, Klk10, Klrd1, Kmo, Kmt2a, Kmt2b, Kmt2d, Kmt2e, Kmt5b, Kng1, Kng2, Knl1, Knop1, Knstrn, Kntc1, Kpna1, Kpna3, Kpna4,
Krabd3, Kras, Kremen1, Kri1, Krit1, Krt17, Krt222, Ksr1, Kti12, Ktn1, Kyat1, Kyat3, Kynu, L2hgdh, L3mbtl2, L3mbtl3, Lactb2, Lair1, Lama5, Lamtor3, Lancl1, Lancl2, Lancl3, Laptm5, Larp1b,
Larp4, Larp4b, Las1l, Lat, Lats1, Lats2, Lax1, Lbr, Lca5, Lck, Lclat1, Lcmt2, Lcor, Lcorl, Lcp1, Lcp2, Ldah, Ldb3, Ldlrad3, Lef1, Lefty1, Lekr1, Lemd1, Lemd3, Leng8,
Leprotl1, Letm1, Letm2, Letmd1, Lfng, Lgals7, Lgalsl, Lhfpl2, Lif, Lifr, Lig3, Lilrb4b, Limch1, Limd1, Limk1, Limk2, Lims2, Lin52, Lin54, Lin7c, Lins1, Lipt1, Llgl2, Lmbr1l, Lmbrd1,
Lmbrd2, Lmln, Lmnb2, Lmo7, Lmod2, Lnpep, Lnpk, Lnx2, Lonp2, Lonrf1, Lonrf3, Lpar6, Lpcat1, Lpgat1, Lpin1, Lpin2, Lpl, Lpp, Lpxn, Lratd2, Lrba, Lrch1, Lrch3, Lrch4, Lrif1,
Lrig2, Lrig3, Lrp11, Lrp12, Lrp5, Lrp8, Lrrc1, Lrrc14, Lrrc14b, Lrrc32, Lrrc40, Lrrc8a, Lrrc8b, Lrrc8c, Lrrc8d, Lrrcc1, Lrrk2, Lsg1, Lsm11, Lsm14b, Lsm3, Lsmem2, Lss, Ltb, Ltbp2,
Ltn1, LTO1, Luc7l, Luc7l3, Luzp1, Ly75, Lypd6, Lypla1, Lyplal1, Lyset, Lyst, Macir, Maco1, Macroh2a1, Mad2l1, Maf, Maff, Mafg, Mafk, Magi3, Magt1, Maip1, Mal2, Malt1, Maml1,
Maml2, Maml3, Man1a, Man1a2, Man1c1, Manea, Maob, Map1a, Map1b, Map2k4, Map2k7, Map3k1, Map3k10, Map3k11, Map3k12, Map3k13, Map3k14, Map3k2, Map3k20, Map3k4, Map3k8, Map4k2, Map4k3, Map4k5, Map7,
Map9, Mapda, Mapk1ip1, Mapk1ip1l, Mapk4, Mapk8, Mapk8ip3, Mapk9, Mapkapk5, Mapre3, Marchf2, Marchf5, Marchf6, Marchf7, Marchf8, Marf1, Mark2, Mark3, Marveld2, Masp2, Mast3, Mastl, Mat1a, Mau2, Mb21d2,
Mbd1, Mbd5, Mbd6, Mblac2, Mbnl3, Mboat2, Mboat7, Mbtd1, Mbtps2, Mcam, Mccc1, Mccc2, Mcf2l, Mcm10, Mcm9, Mctp2, Mcub, Mdfic, Mdn1, Mdp1, Me2, Me3, Meak7, Mecp2, Med12,
Med12l, Med13, Med13l, Med14, Med16, Med17, Med18, Med19, Med20, Med21, Med23, Med25, Med26, Med27, Med28, Med30, Med7, Medag, Mef2a, Mef2c, Mef2d, Megf10, Megf8, Megf9, Meis2,
Meis3, Melk, Mepce, Mesd, Met, Metrnl, Mettl15, Mettl21a, Mettl26, Mettl8, Mettl9, Mex3b, Mex3d, Mfap3, Mfap3l, Mfap5, Mfn1, Mfn2, Mfsd11, Mfsd6, Mga, Mgarp, Mgat2, Mgat3, Mgat4b,
Mgat5, Mgll, Mgst1, Mia2, Mia3, Mib1, Mical1, Mical2, Mical3, Micall1, Micos13, Micu3, Mid2, Mideas, Mief1, Mief2, Mier1, Mier3, Miga1, Miga2, Mindy1, Mindy3, Mink1, Minpp1, Mios,
Mis12, Mis18a, Mis18bp1, Miso1, Mitf, Mkln1, Mknk1, Mkrn1, Mkrn2, Mlf1, Mlh3, Mlkl, Mllt10, Mllt11, Mllt3, Mllt6, Mlxip, Mlxipl, Mlycd, Mmaa, Mmachc, Mmd, Mmgt1, Mmp15, Mms19,
Mms22l, Mnat1, Mns1, Moap1, Mob1b, Mob2, Mob3a, Mob3b, Mob3c, Mob4, Mon2, Morc2a, Morc3, Mosmo, Mospd2, Mospd3, Mpc2, Mpeg1, Mphosph8, Mphosph9, Mpp1, Mpp7, Mppe1, Mpst, Mpzl2,
Mrc1, Mre11a, Mrm3, Mroh1, Mrpl15, Mrpl16, Mrpl17, Mrpl19, Mrpl3, Mrpl35, Mrpl39, Mrpl4, Mrpl46, Mrpl50, Mrpl51, Mrpl52, Mrps10, Mrps18a, Mrps22, Mrps24, Mrps25, Mrps27, Mrps28, Mrps30, Mrps35,
Mrps9, Mrrf, Mrs2, Mrtfa, Mrtfb, Ms4a4b, Ms4a4c, Ms4a6b, Ms4a6d, Ms4a7, Msantd4, Msh3, Msi2, Msl1, Msl2, Msl3l2, Msr1, Msrb2, Mtarc1, Mtcl2, Mtdh, Mterf3, Mtf1, Mtg1, Mthfd1l,
Mthfr, Mtif2, Mtln, Mtm1, Mtmr1, Mtmr10, Mtmr12, Mtmr4, Mtmr6, Mtmr9, Mtnap1, Mtr, Mtres1, Mtrr, Mtss2, Mttp, Mturn, Mtx2, Mug1, Mug2, Mup11, Mup3, Mup7, Musk, Mvp,
Mxd1, Mxd3, Mxi1, Myb, Mybpc3, Mybph, Mycbp, Mycbp2, Mycl, Mycn, Myd88, Myf5, Myh1, Myh11, Myh3, Myh4, Myh6, Myh8, Myl12b, Myl3, Mylk, Mylk3, Mylk4, Mylpf, Mynn,
Myo10, Myo18a, Myo18b, Myo1b, Myo1d, Myo1g, Myo5a, Myo6, Myo9a, Myocd, Myom1, Myom2, Myorg, Myoz2, Mysm1, N4bp1, N4bp2, N4bp2l1, N4bp2l2, Naa15, Naa16, Naa30, Naa35, Naa40, Naa60,
Naalad2, Nab1, Nabp1, Nacc2, Nadk, Nadk2, Nae1, Naf1, Naglu, Naif1, Naip2, Naip6, Nanos1, Narf, Nars2, Nat8f2, Natd1, Nav1, Nav2, Naxd, Nbas, Nbea, Nbeal1, Nbeal2, Ncapd3,
Ncapg, Ncapg2, Ncbp2as2, Nceh1, Nck1, Nck2, Nckap1l, Ncoa1, Ncoa2, Ncoa3, Ncoa5, Ncoa6, Ncoa7, Ncor2, Ndfip1, Ndfip2, Ndrg2, Ndrg4, Ndst2, Ndufab1, Ndufaf3, Ndufaf4, Ndufb2, Neb, Nebl,
Necap1, Nectin3, Nedd1, Neil1, Nek1, Nek2, Nek4, Nek6, Nek7, Nemf, Nemp1, Neurl4, Nfat5, Nfatc2, Nfia, Nfib, Nfil3, Nfkbiz, Nfrkb, Nfu1, Nfxl1, Nfya, Nfyb, Ngly1, Nhlrc2,
Nhsl1, Nhsl3, Niban1, Nicn1, Nif3l1, Nifk, Nin, Nipa2, Nipal3, Nipsnap3b, Nit1, Nit2, Nkap, Nkapd1, Nkrf, Nktr, Nlk, Nln, Nlrc5, Nlrx1, Nmd3, Nme1, Nme1-nme2, Nme4, Nmnat3,
Nmt2, Nnmt, Noazfp, Noc4l, Noct, Nol10, Nol11, Nol3, Nol4l, Nol8, Nop16, Nop53, Nop58, Nop9, Nosip, Notch1, Notch4, Nox4, Npas2, Npat, Npc1, Nphp3, Nppa, Nr1d1, Nr1d2,
Nr1h2, Nr1h3, Nr2c1, Nr2c2, Nr2f2, Nr2f6, Nr3c2, Nr4a1, Nr4a2, Nr4a3, Nr5a2, Nrap, Nrde2, Nrip1, Nrn1, Nrros, Nsd3, Nsg2, Nsmaf, Nsun3, Nsun4, Nsun6, Nt5c3, Nt5dc1, Nt5dc3,
Ntn4, Ntng2, Nuak2, Nucks1, Nudcd2, Nudt12, Nudt18, Nudt21, Nudt5, Nudt7, Numb, Nup133, Nup155, Nup160, Nup210, Nup35, Nup37, Nup42, Nup43, Nup50, Nup58, Nup98, Nus1, Nvl, Nxpe2,
Nxpe3, Nxt2, Oard1, Oas2, Oas3, Obscn, Obsl1, Ocln, Ocrl, Ofd1, Ogfod1, Ogfod2, Ogfrl1, Oip5, Olfm1, Olfml1, Olfml2a, Onecut1, Onecut2, Opa1, Ophn1, Optn, Orai1, Orai3, Orc2,
Orc3, Orc5, Ormdl1, Osbp2, Osbpl11, Osbpl1a, Osbpl2, Osbpl3, Osbpl7, Osbpl8, Osgin2, Osm, Osmr, Ostf1, Ostm1, Otud1, Otud6b, Otud7b, Otulin, Otulinl, Ovca2, Oxa1l, Oxnad1, Oxr1, Oxsm,
Oxsr1, P2ry1, P2ry10, P2ry10b, P4ha2, Pabir1, Pacs1, Pacsin3, Paf1, Pafah1b2, Pag1, Pagr1a, Pah, Paip2b, Pak1ip1, Pak2, Pak3, Pak4, Pakap, Palb2, Pald1, Pals1, Pan2, Pan3, Pank1,
Pank2, Panx1, Papolg, Paqr3, Paqr4, Paqr7, Paqr9, Pard6b, Pard6g, Parg, Parm1, Parn, Parp14, Parp4, Parp6, Parp8, Parpbp, Parvb, Parvg, Pask, Patj, Patl1, Patz1, Pax7, Paxbp1,
Paxip1, Pbk, Pbrm1, Pbx2, Pbx3, Pcca, Pccb, Pcdh7, Pcdhb17, Pcdhb18, Pcdhga1, Pcgf3, Pcgf5, Pcgf6, Pcmtd1, Pcmtd2, Pcnp, Pcnt, Pcnx4, Pcp4l1, Pctp, Pcyt1a, Pcyt1b, Pdcd10, Pdcd11,
Pdcd1lg2, Pdcd4, Pdcd5, Pdcd7, Pdcl, Pde2a, Pde3a, Pde4a, Pde4b, Pde4d, Pde4dip, Pde5a, Pde7a, Pde8a, Pdgfb, Pdhx, Pdik1l, Pdk1, Pdk2, Pdlim3, Pdp1, Pdp2, Pdpk1, Pdpr, Pds5a,
Pds5b, Pdss1, Pdxk, Peak1, Pecr, Peli1, Peli2, Pepd, Per1, Per3, Perp, Pex1, Pex14, Pex6, Pfas, Pfkfb1, Pfkfb2, Pfkfb3, Pfkfb4, Pfkp, Pfn2, Pgam2, Pgap1, Pgap2, Pggt1b,
Pgls, Pglyrp2, Pgm1, Pgm2l1, Pgm3, Pgm5, Pgp, Pgpep1, Pgs1, Phactr2, Phactr4, Phf1, Phf12, Phf13, Phf14, Phf20, Phf20l1, Phf21a, Phf3, Phf6, Phf8, Phip, Phka2, Phkb, Phlpp1,
Phlpp2, Phrf1, Phtf2, Phyh, Phyhd1, Pi15, Pi4k2a, Pi4k2b, Pi4ka, Pias1, Pibf1, Pick1, Pif1, Pigc, Pigg, Pigk, Pign, Pigo, Pigq, Pigr, Pigu, Pigv, Pigx, Pik3c2a, Pik3c2b,
Pik3c3, Pik3ca, Pik3cb, Pik3cd, Pik3cg, Pik3ip1, Pik3r1, Pik3r3, Pik3r4, Pik3r5, Pikfyve, Pim1, Pim3, Pinx1, Pip4k2b, Pip4p1, Pip4p2, Pip5k1b, Pipox, Pir, Pirb, Pirt, Pisd, Pithd1, Pitpnc1,
Pitx2, Pkd1, Pkia, Pkn1, Pknox1, Pkp2, Pkp4, Pla2g15, Pla2g6, Plaa, Plaat3, Plag1, Plagl2, Plaur, Plbd1, Plcb4, Plcd1, Plcd3, Plce1, Plcl2, Plcxd2, Pld1, Plek, Plekha1, Plekha2,
Plekha3, Plekha6, Plekha7, Plekha8, Plekhf2, Plekhg5, Plekhh1, Plekhj1, Plekhm1, Plekhm2, Plekhm3, Plg, Plin4, Plin5, Plk4, Pln, Plod2, Plpp3, Plpp5, Plscr4, Plxdc1, Plxna2, Plxna3, Plxnb1, Plxnc1,
Plxnd1, Pm20d2, Pmaip1, Pmepa1, Pmm2, Pnisr, Pnkd, Pnma8b, Pno1, Pnp, Pnpla2, Pnpla7, Pnpla8, Podnl1, Podxl, Pofut1, Pofut4, Pogk, Poglut2, Poglut3, Pogz, Pole, Pole2, Polg, Polh,
Polk, Poll, Polr1a, Polr1e, Polr2h, Polr2l, Polr3a, Polr3b, Polr3c, Polr3e, Polr3f, Polr3g, Polr3gl, Polr3k, Pom121, Pomgnt1, Pomk, Pomp, Pon1, Popdc1, Popdc2, Porcn, Pot1a, Pou2f1, Pou2f2,
Pou6f1, Ppara, Ppard, Ppargc1a, Ppargc1b, Ppat, Ppfia1, Ppfibp2, Pphln1, Pphln1-ps1, Ppig, Ppil3, Ppil4, Ppip5k2, Ppm1a, Ppm1b, Ppm1d, Ppm1f, Ppm1h, Ppm1k, Ppm1l, Ppme1, Ppp1r12b, Ppp1r12c, Ppp1r13b,
Ppp1r13l, Ppp1r14c, Ppp1r16b, Ppp1r2, Ppp1r21, Ppp1r35, Ppp1r37, Ppp1r3a, Ppp1r3b, Ppp1r3e, Ppp1r3g, Ppp1r7, Ppp1r9a, Ppp2r2a, Ppp2r3a, Ppp2r5a, Ppp3ca, Ppp3cb, Ppp3cc, Ppp4r3a, Ppp4r3b, Ppp6c, Ppt2, Pptc7, Ppwd1,
Prag1, Prcp, Prdm1, Prdm15, Prdm16, Prdm2, Prdm4, Prdm5, Prelp, Prepl, Prex1, Prex2, Prg4, Prickle3, Prkaa1, Prkaa2, Prkab2, Prkag2, Prkar2a, Prkca, Prkcb, Prkcd, Prkce, Prkch, Prkcq,
Prkd2, Prkdc, Prkg2, Prkx, Prlr, Prmt3, Prmt9, Proc, Prodh2, Pros1, Proser1, Proser2, Prpf18, Prpf39, Prps1, Prps1l3, Prps2, Prr11, Prr12, Prr14, Prr14l, Prr15, Prr5, Prrc1, Prrc2c,
Prrg1, Prune2, Prxl2c, Psd3, Psen2, Pskh1, Psmb8, Psmb9, Psmd5, Psmd9, Psme2b, Psme4, Pspc1, Pstpip2, Ptar1, Ptbp2, Ptbp3, Ptcd1, Ptcd3, Ptch1, Ptdss1, Pter, Ptger2, Ptger4, Ptgfr,
Ptgir, Ptgr2, Ptk2b, Ptp4a1, Ptp4a3, Ptpn1, Ptpn13, Ptpn14, Ptpn21, Ptpn3, Ptpn4, Ptpn6, Ptpn7, Ptpn9, Ptprb, Ptprc, Ptprd, Ptprf, Ptprg, Ptprj, Ptpro, Ptrh2, Ptrhd1, Pts, Pum3,
Pura, Purb, Pus1, Pvr, Pwwp2a, Pwwp3a, Pxdc1, Pxk, Pxmp2, Pxmp4, Pygl, Pygm, Pyroxd2, Qki, Qpct, Qpctl, Qprt, Qser1, R3hcc1l, R3hdm1, Rab11fip2, Rab11fip3, Rab11fip5, Rab21, Rab22a,
Rab23, Rab2b, Rab33b, Rab37, Rab39a, Rab3a, Rab3gap2, Rab3ip, Rab43, Rab6b, Rab8b, Rabep1, Rabggta, Rabif, Rabl2, Rac2, Rad17, Rad18, Rad50, Rad51ap1, Rad51b, Rad52, Rad54b, Rad54l, Rad54l2,
Rai1, Rala, Ralbp1, Ralgapa1, Ralgapa2, Ralgapb, Ralgps1, Ralgps2, Ranbp10, Ranbp9, Rap1gap2, Rap2a, Rap2b, Rap2c, Rapgef2, Rapgef4, Rapgef6, Rapgefl1, Raph1, Rara, Rars2, Rasa1, Rasa3, Rasal2, Rasal3,
Rasd1, Rasgef1a, Rasgef1b, Rasgrp1, Rasl11b, Rassf2, Rassf3, Raver1, Rb1, Rb1cc1, Rbbp5, Rbbp9, Rbfa, Rbl1, Rbl2, Rbm12, Rbm12b2, Rbm14, Rbm15, Rbm15b, Rbm18, Rbm20, Rbm24, Rbm26, Rbm27,
Rbm33, Rbm34, Rbm4, Rbm43, Rbm47, Rbm4b, Rbm5, Rbm6, Rbms3, Rbmx, Rbp4, Rbsn, Rc3h1, Rc3h2, Rcan2, Rcan3, Rcbtb1, Rcbtb2, Rcc1, Rcc1l, Rce1, Rchy1, Rcl1, Rcor1, Rcor3,
Rdh10, Rdh14, Rdh5, Rdm1, Reck, Reep1, Reep6, Rel, Relch, Rell1, Reln, Reps1, Reps2, Resf1, Ret, Retreg1, Retsat, Rexo2, Rfc2, Rffl, Rftn1, Rftn2, Rfwd3, Rfx3, Rfx5,
Rfx7, Rgcc, Rgl2, Rgma, Rgmb, Rgn, Rgp1, Rgs1, Rgs12, Rgs16, Rgs2, Rgs5, Rhbdd1, Rhbdf2, Rhno1, Rhobtb1, Rhobtb2, Rhobtb3, Rhof, Rhot1, Rhot2, Ric1, Ric8b, Rida, Rif1,
Rinl, Rint1, Riok1, Riox2, Ripk1, Ripor2, Rlf, Rlim, Rmc1, Rmdn1, Rmdn3, Rmi1, Rmi2, Rmnd5a, Rmnd5b, Rmp24, Rnaseh2a, Rnasel, Rnf103, Rnf11, Rnf111, Rnf115, Rnf121, Rnf122, Rnf128,
Rnf13, Rnf130, Rnf138, Rnf139, Rnf141, Rnf144b, Rnf145, Rnf146, Rnf149, Rnf150, Rnf152, Rnf157, Rnf169, Rnf180, Rnf19a, Rnf2, Rnf20, Rnf207, Rnf216, Rnf217, Rnf220, Rnf24, Rnf38, Rnf40, Rnf41,
Rnf44, Rnf6, Rnf8, Rnft1, Rnmt, Rnpep, Ro60, Robo1, Rock1, Rock2, Ror1, Rora, Rp1, Rp2, Rpap1, Rpap2, Rpf1, Rpf2, Rpgrip1l, Rpia, Rpp38, Rpp40, Rprd2, Rps6ka1, Rps6ka3,
Rps6ka4, Rps6ka5, Rps6kb1, Rptor, Rpusd1, Rpusd3, Rpusd4, Rrad, Rragd, Rreb1, Rrp1b, Rsad2, Rsbn1, Rsbn1l, Rsf1, Rspry1, Rsrc1, Rsrc2, Rtf1, Rubcn, Rufy2, Rundc1, Runx1, Runx1t1, Runx2,
Runx3, Rusc1, Rwdd4a, Rxrg, Rxylt1, Ryr1, Ryr2, S100pbp, S1pr1, S1pr2, Sacm1l, Sacs, Sall4, Samd10, Samd12, Samd4, Samd4b, Samd8, Samd9l, Samm50, Sanbr, Sap130, Sap18, Sap30, Sar1b,
Sardh, Sart1, Sash1, Sash3, Satb1, Satb2, Sbf2, Sbk1, Sbno1, Sc5d, Scaf4, Scai, Scamp1, Scamp2, Scarb2, Sccpdh, Scfd1, Schip1, Scml4, Scn4a, Scn5a, Scoc, Scrn3, Scube2, Scyl2
